Osteocyte
Homo sapiens, Enrichr library Jensen TISSUES

Set type: genes or proteins expressed in a tissue or cell type
Resource: http://tissues.jensenlab.org/

Genes (43):
- GJA1 (gap junction protein alpha 1)
- ACP5 (acid phosphatase 5, tartrate resistant)
- ALCAM (activated leukocyte cell adhesion molecule)
- ENG (endoglin)
- BGLAP (bone gamma-carboxyglutamate protein)
- FGF23 (fibroblast growth factor 23)
- RUNX2 (RUNX family transcription factor 2)
- TNFRSF11A (TNF receptor superfamily member 11a)
- CTSK (cathepsin K)
- COL1A1 (collagen type I alpha 1 chain)
- PHEX (phosphate regulating endopeptidase X-linked)
- ITGB1 (integrin subunit beta 1)
- THY1 (Thy-1 cell surface antigen)
- GALNT3 (polypeptide N-acetylgalactosaminyltransferase 3)
- PTPRC (protein tyrosine phosphatase receptor type C)
- LRP5 (LDL receptor related protein 5)
- TNFRSF11B (TNF receptor superfamily member 11b)
- DKK1 (dickkopf Wnt signaling pathway inhibitor 1)
- CALCA (calcitonin related polypeptide alpha)
- CD34 (CD34 molecule)
- PTH1R (parathyroid hormone 1 receptor)
- SOST (sclerostin)
- PTHLH (parathyroid hormone like hormone)
- IBSP (integrin binding sialoprotein)
- BMP2 (bone morphogenetic protein 2)
- PTH (parathyroid hormone)
- IGF1 (insulin like growth factor 1)
- CTNNB1 (catenin beta 1)
- VDR (vitamin D receptor)
- CCDC51 (coiled-coil domain containing 51)
- NT5E (5'-nucleotidase ecto)
- FAM20C (FAM20C golgi associated secretory pathway kinase)
- SPARC (secreted protein acidic and cysteine rich)
- SP7 (Sp7 transcription factor)
- LRP6 (LDL receptor related protein 6)
- KL (klotho)
- POU5F1 (POU class 5 homeobox 1)
- SPP1 (secreted phosphoprotein 1)
- ENPP1 (ectonucleotide pyrophosphatase/phosphodiesterase 1)
- CD44 (CD44 molecule (IN blood group))
- MEPE (matrix extracellular phosphoglycoprotein)
- TGFB1 (transforming growth factor beta 1)
- TNFSF11 (TNF superfamily member 11)
